Organism: Homo sapiens
Source: miEAA, miRTarBase mature

microRNAs (9):
hsa-miR-204-5p hsa-miR-211-5p hsa-miR-3133 hsa-miR-3938 hsa-miR-4755-5p hsa-miR-5006-3p hsa-miR-552-5p hsa-miR-5591-3p hsa-miR-623

microRNA set: SEZ6L
